# Lambert-Eaton myasthenic syndrome

Organism: Drosophila melanogaster
Source: Alliance of Genome Resources disease annotations
Evidence codes: IEA electronic annotation

A neuromuscular junction disease that is characterized by an abnormality of acetylcholine (ACh) release at the neuromuscular junction which results from an autoimmune attack against voltage-gated calcium channels (VGCC) on the presynaptic motor nerve terminal.

Associated genes (2):
- cac (cacophony): implicated via orthology, IEA based on CACNA1B (Hsa), Cacna1a (Mmu)
- mAChR-A (muscarinic Acetylcholine Receptor, A-type): implicated via orthology, IEA based on CHRM1 (Hsa)

Identifier: DOID:0050214
Synonyms: Eaton-Lambert Myasthenic-Myopathic Syndrome; Eaton-Lambert syndrome; LEMS; myasthenic-myopathic syndrome of Eaton Lambert
Parent terms: is a autoimmune disease of musculoskeletal system; is a autoimmune disease of peripheral nervous system; is a neuromuscular junction disease; is a Nervous System Paraneoplastic Syndromes
